GO term: symbiont cell surface
Species: Candida albicans SC5314
Database: Gene Ontology annotations
Description: The cell surface of a secondary, endosymbiont organism with which the first organism is interacting. The symbiont is defined as the smaller of the organisms involved in a symbiotic interaction.
Identifier: GO:0106139
Synonyms: endosymbiont cell surface
Parent terms: is a other organism part
Aspect: cellular component
Evidence codes: IDA direct assay

Genes annotated directly (1):
- TDH3 (glyceraldehyde-3-phosphate dehydrogenase (phosphorylating)): located in, IDA PMID:38256088
